Compound: PD135142
Species: Homo sapiens
Database: Probes & Drugs

Targets (5):
- BTK (Bruton tyrosine kinase): covalent; biochemical pActivity 8.5; cellular pActivity 8.5
- LYN (LYN proto-oncogene, Src family tyrosine kinase): covalent; biochemical pActivity 5.49; cellular pActivity 5.49
- LCK (LCK proto-oncogene, Src family tyrosine kinase): covalent; biochemical pActivity 5.55; cellular pActivity 5.55
- SRC (SRC proto-oncogene, non-receptor tyrosine kinase): covalent; biochemical pActivity 6.09; cellular pActivity 6.09
- EGFR (epidermal growth factor receptor): covalent; biochemical pActivity 7.82
